Cbfb (core binding factor beta) (part 3 of 3)
Mus musculus, TFLink, small- and large-scale evidence

Targets, continued:
Rab4b, Rab5a, Rab5b, Rab5c, Rab5if, Rab6a, Rab7, Rab8a, Rab8b, Rab9, Rabac1, Rabep1, Rabep2, Rabepk, Rabgap1, Rabgap1l, Rabgef1, Rabggta, Rabggtb, Rabif, Rabl2, Rabl3, Rabl6, Rac1, Rac2,
Rac3, Racgap1, Rack1, Rad1, Rad17, Rad21, Rad23a, Rad23b, Rad50, Rad51, Rad51ap1, Rad51b, Rad51c, Rad51d, Rad52, Rad54b, Rad54l, Rad54l2, Rad9a, Rad9b, Rae1, Raf1, Rai1, Rala, Ralb,
Ralbp1, Ralgapa1, Ralgapa2, Ralgapb, Ralgds, Ralgps1, Ralgps2, Raly, Ramac, Ramacl, Ramp1, Ran, Ranbp1, Ranbp10, Ranbp2, Ranbp3, Ranbp6, Ranbp9, Rangap1, Rap1b, Rap1gds1, Rap2a, Rap2c, Rapgef1, Rapgef2,
Rapgef3, Rapgef6, Raph1, Rapsn, Rara, Rarg, Rars1, Rars2, Rasa1, Rasa2, Rasa3, Rasa4, Rasal1, Rasal2, Rasal3, Rasd1, Rasd2, Rasgef1a, Rasgef1c, Rasgrf2, Rasgrp1, Rasgrp2, Rasgrp4, Rasl10a, Rasl11b,
Rassf1, Rassf2, Rassf3, Rassf5, Rassf7, Rassf8, Raver1, Rb1, Rb1cc1, Rbak, Rbbp4, Rbbp5, Rbbp6, Rbbp7, Rbfa, Rbis, Rbks, Rbl1, Rbl2, Rbm10, Rbm11, Rbm12, Rbm12b1, Rbm12b2, Rbm14,
Rbm15, Rbm15b, Rbm17, Rbm18, Rbm19, Rbm20, Rbm22, Rbm25, Rbm26, Rbm27, Rbm34, Rbm38, Rbm39, Rbm4, Rbm41, Rbm42, Rbm43, Rbm44, Rbm45, Rbm48, Rbm4b, Rbm5, Rbm6, Rbm7, Rbm8a,
Rbms2, Rbmx, Rbpj, Rbpms, Rbpms2, Rbsn, Rbx1, Rc3h2, Rcan1, Rcan3, Rcbtb1, Rcbtb2, Rcc1, Rcc1l, Rcc2, Rccd1, Rchy1, Rcl1, Rcn1, Rcn2, Rcor1, Rcor2, Rcsd1, Rdh10, Rdh11,
Rdh13, Rdh14, Rdh5, Rdm1, Recql, Recql4, Recql5, Reep2, Reep3, Reep4, Reep5, Reep6, Relb, Relch, Rell1, Rell2, Relt, Rep15, Repin1, Reps1, Rer1, Rere, Resf1, Rest, Retreg1,
Retreg2, Retreg3, Retsat, Rev1, Rev3l, Rex1bd, Rexo1, Rexo2, Rexo4, Rexo5, Rfc1, Rfc2, Rfc3, Rfc4, Rfc5, Rfesd, Rffl, Rfk, Rflnb, Rfng, Rft1, Rftn1, Rfwd3, Rfx1, Rfx2,
Rfx3, Rfx5, Rfx7, Rfxank, Rfxap, Rgcc, Rgl1, Rgl2, Rgp1, Rgs1, Rgs11, Rgs12, Rgs14, Rgs18, Rgs19, Rgs2, Rgs3, Rgs9, Rhbdd1, Rhbdd2, Rhbdd3, Rhbdf2, Rhd, Rheb, Rhebl1,
Rhoa, Rhob, Rhobtb2, Rhoc, Rhof, Rhog, Rhoh, Rhoq, Rhot1, Rhot2, Rhov, Rhpn2, Ribc1, Ric1, Ric8a, Ric8b, Rictor, Rida, Rigi, Rilpl2, Rims3, Rin2, Rin3, Ring1, Rinl,
Rint1, Riok2, Riok3, Riox1, Riox2, Ripk1, Ripk2, Ripk3, Ripor1, Ripor2, Ripor3, Rit1, Rita1, Rlf, Rlim, Rmc1, Rmdn1, Rmdn3, Rmi1, Rmi2, Rmnd1, Rmnd5a, Rmnd5b, Rmp64, Rnase4,
Rnase6, Rnaseh1, Rnaseh2a, Rnaseh2b, Rnaseh2c, Rnasek, Rnasel, Rnaset2a, Rnaset2b, Rnd2, Rnf10, Rnf103, Rnf111, Rnf113a1, Rnf113a2, Rnf114, Rnf115, Rnf121, Rnf122, Rnf123, Rnf126, Rnf13, Rnf135, Rnf139, Rnf14,
Rnf141, Rnf144a, Rnf145, Rnf146, Rnf149, Rnf150, Rnf157, Rnf166, Rnf167, Rnf168, Rnf169, Rnf170, Rnf181, Rnf182, Rnf185, Rnf187, Rnf19a, Rnf19b, Rnf2, Rnf20, Rnf208, Rnf213, Rnf214, Rnf215, Rnf216,
Rnf220, Rnf227, Rnf24, Rnf26, Rnf31, Rnf32, Rnf38, Rnf39, Rnf4, Rnf40, Rnf41, Rnf43, Rnf44, Rnf5, Rnf6, Rnf7, Rnf8, Rnft1, Rnft2, Rngtt, Rnh1, Rnmt, Rnpc3, Rnpep, Rnpepl1,
Ro60, Robo3, Rock1, Rock2, Rogdi, Romo1, Ropn1l, Rorc, Rp2, Rp9, Rpa1, Rpa3, Rpap1, Rpap2, Rpap3, Rpe, Rpf1, Rpf2, Rpgr, Rpgrip1l, Rph3al, Rpia, Rpl10, Rpl10a, Rpl11,
Rpl12, Rpl13, Rpl13a, Rpl14, Rpl15, Rpl18, Rpl18a, Rpl19, Rpl21, Rpl22, Rpl22l1, Rpl23, Rpl23a, Rpl24, Rpl26, Rpl27, Rpl27a, Rpl28, Rpl29, Rpl3, Rpl30, Rpl31, Rpl32, Rpl34, Rpl35,
Rpl35a, Rpl36, Rpl36a, Rpl37, Rpl37a, Rpl38, Rpl39, Rpl4, Rpl41, Rpl5, Rpl6, Rpl7, Rpl7a, Rpl7l1, Rpl9, Rplp0, Rplp1, Rplp2, Rpn1, Rpn2, Rpp14, Rpp21, Rpp25l, Rpp30, Rpp38,
Rprd1a, Rprd1b, Rprd2, Rps10, Rps11, Rps12, Rps13, Rps14, Rps15, Rps15a, Rps16, Rps17, Rps18, Rps19, Rps19bp1, Rps2, Rps20, Rps21, Rps23, Rps24, Rps25, Rps26, Rps27, Rps27a, Rps27l,
Rps28, Rps29, Rps3, Rps3a1, Rps4x, Rps5, Rps6, Rps6ka1, Rps6ka2, Rps6ka3, Rps6ka4, Rps6ka5, Rps6kb1, Rps6kb2, Rps6kc1, Rps6kl1, Rps7, Rps8, Rps9, Rpsa, Rptor, Rpusd1, Rpusd2, Rpusd4, Rrad,
Rraga, Rragb, Rragc, Rragd, Rras, Rrbp1, Rreb1, Rrm1, Rrm2, Rrm2b, Rrn3, Rrp1, Rrp12, Rrp15, Rrp1b, Rrp36, Rrp7a, Rrp8, Rrp9, Rrs1, Rsad1, Rsad2, Rsbn1, Rsbn1l, Rsf1,
Rsl1, Rsl1d1, Rsl24d1, Rsph3a, Rsph3b, Rsph9, Rspry1, Rsrc1, Rsrc2, Rsrp1, Rsu1, Rtca, Rtcb, Rtel1, Rtf2, Rtkn2, Rtl6, Rtl8b, Rtn4, Rtn4ip1, Rtraf, Rttn, Rubcn, Rufy2, Rufy4,
Rundc1, Rundc3a, Rundc3b, Runx2, Runx3, Rusc1, Rusf1, Ruvbl1, Ruvbl2, Rwdd1, Rwdd2a, Rwdd3, Rwdd4a, Rxra, Rxrb, Rxylt1, Rybp, S100a10, S100a2, S100a3, S100a4, S100a6, S100pbp, S1pr1, S1pr3,
Saal1, Sac3d1, Sack1d, Sack1f, Sack1g, Sacm1l, Sacs, Sae1, Safb, Safb2, Sag, Samd1, Samd10, Samd14, Samd3, Samd8, Samd9l, Samhd1, Samm50, Samsn1, Samtor, Sanbr, Sap30, Sap30bp, Sap30l,
Sapcd2, Sar1a, Sar1b, Saraf, Sarm1, Sarnp, Sars1, Sart1, Sart3, Sass6, Sat1, Satb1, Satb2, Sav1, Saxo2, Saxo6, Saysd1, Sbds, Sbf1, Sbf2, Sbk1, Sbk2, Sbno1, Sbno2, Sc5d,
Scaf11, Scaf4, Scaf8, Scai, Scamp3, Scamp4, Scap, Scarb2, Scarf1, Sccpdh, Scd1, Scd4, Scfd1, Scfd2, Scg5, Scgb1c1, Scimp, Sclt1, Scly, Scmh1, Scml4, Scn1b, Scn2b, Scn3a, Scn4b,
Scnm1, Scnn1g, Sco1, Sco2, Scoc, Scp2, Scpep1, Scrib, Scrn3, Scyl1, Scyl3, Sdad1, Sdc3, Sdc4, Sdcbp, Sdcbp2, Sde2, Sdf2, Sdf2l1, Sdf4, Sdha, Sdhaf2, Sdhaf3, Sdhb, Sdhc,
Sdhd, Sdk1, Sdr39u1, Sdr42e1, Sec11a, Sec11c, Sec13, Sec14l1, Sec14l2, Sec16a, Sec22a, Sec22b, Sec22c, Sec23a, Sec23b, Sec23ip, Sec24a, Sec24b, Sec24d, Sec31a, Sec61a1, Sec61a2, Sec61b, Sec61g, Sec62,
Sec63, Secisbp2, Secisbp2l, Seh1l, Sel1l, Selenof, Selenoh, Selenoi, Selenok, Selenom, Selenoo, Selenop, Selenos, Selenow, Sell, Selplg, Sem1, Sema3b, Sema3d, Sema3f, Sema4a, Sema4b, Sema4c, Sema4d, Sema4f,
Sema4g, Sema6b, Sema6c, Sema7a, Senp1, Senp2, Senp3, Senp5, Senp6, Senp7, Senp8, Sephs1, Sephs2, Sepsecs, Septin1, Septin10, Septin2, Septin6, Septin7, Septin8, Septin9, Serac1, Serbp1, Serf1, Serf2,
Sergef, Serhl, Serinc1, Serinc4, Serinc5, Serp1, Serp2, Serpina3g, Serpinb6a, Serpinb6b, Serpinb9, Serpine1, Serpinf1, Sertad1, Sertad2, Sertad3, Sesn1, Sesn2, Sesn3, Sestd1, Set, Setbp1, Setd1a, Setd1b, Setd2,
Setd3, Setd5, Setd6, Setd7, Setdb2, Setmar, Setx, Sez6, Sez6l2, Sf1, Sf3a1, Sf3a2, Sf3a3, Sf3b1, Sf3b2, Sf3b3, Sf3b4, Sf3b6, Sfmbt1, Sfpq, Sfr1, Sfswap, Sft2d1, Sft2d2, Sfxn1,
Sfxn2, Sfxn5, Sgcb, Sgf29, Sgk1, Sgk3, Sgms1, Sgo1, Sgpl1, Sgpp1, Sgsh, Sgsm2, Sgta, Sh2b1, Sh2b2, Sh2b3, Sh2d1a, Sh2d1b1, Sh2d2a, Sh2d5, Sh2d6, Sh3bgrl2, Sh3bgrl3, Sh3bp1, Sh3bp2,
Sh3bp4, Sh3bp5, Sh3bp5l, Sh3gl1, Sh3glb1, Sh3glb2, Sh3kbp1, Sh3rf1, Sh3rf3, Sh3tc1, Sharpin, Shc1, Shc4, Shcbp1, Shcbp1l, She, Shfl, Shisa3, Shisa5, Shisa7, Shkbp1, Shld1, Shld2, Shmt1, Shoc2,
Shox2, Shpk, Shprh, Shq1, Siae, Siah1a, Siah1b, Sidt1, Sidt2, Siglecg, Sigmar1, Sik1, Sik2, Sik3, Sike1, Sil1, Sin3a, Sin3b, Sinhcaf, Sipa1, Sipa1l1, Sipa1l3, Sir2l1, Siral2, Sirt1,
Sirt2, Sirt3, Sirt4, Sirt6, Sirt7, Sit1, Siva1, Ska1, Ska2, Ska3, Skap1, Skap2, Ski, Skic2, Skic3, Skic8, Skil, Skp1, Skp2, Sla, Sla2, Slain1, Slain2, Slamf1, Slamf8,
Slamf9, Slbp, Slc10a3, Slc10a7, Slc11a1, Slc11a2, Slc12a2, Slc12a5, Slc12a6, Slc12a7, Slc12a9, Slc13a5, Slc14a1, Slc15a3, Slc15a4, Slc16a1, Slc16a10, Slc16a13, Slc16a3, Slc16a5, Slc16a6, Slc17a5, Slc17a9, Slc19a1, Slc19a2,
Slc1a4, Slc1a5, Slc20a1, Slc22a15, Slc22a21, Slc22a4, Slc22a5, Slc23a2, Slc23a4, Slc24a3, Slc25a1, Slc25a10, Slc25a12, Slc25a14, Slc25a15, Slc25a16, Slc25a17, Slc25a19, Slc25a20, Slc25a22, Slc25a23, Slc25a25, Slc25a27, Slc25a28, Slc25a29,
Slc25a3, Slc25a30, Slc25a32, Slc25a33, Slc25a35, Slc25a36, Slc25a38, Slc25a39, Slc25a4, Slc25a40, Slc25a42, Slc25a44, Slc25a45, Slc25a46, Slc25a5, Slc25a51, Slc25a53, Slc26a11, Slc26a2, Slc26a6, Slc27a4, Slc28a2, Slc28a2b, Slc29a1, Slc29a3,
Slc2a1, Slc2a3, Slc2a4, Slc2a6, Slc2a9, Slc30a3, Slc30a4, Slc30a5, Slc30a6, Slc30a9, Slc31a1, Slc31a2, Slc33a1, Slc33a2, Slc34a3, Slc35a1, Slc35a2, Slc35a3, Slc35a4, Slc35a5, Slc35b1, Slc35b2, Slc35b4, Slc35c1, Slc35d1,
Slc35d3, Slc35e1, Slc35e2, Slc35e3, Slc35f5, Slc35f6, Slc35g1, Slc35h1, Slc36a1, Slc36a2, Slc36a4, Slc37a1, Slc37a2, Slc37a3, Slc38a1, Slc38a10, Slc38a12, Slc38a2, Slc38a6, Slc38a7, Slc38a9, Slc39a11, Slc39a13, Slc39a2, Slc39a3,
Slc39a4, Slc39a5, Slc39a6, Slc39a7, Slc39a8, Slc39a9, Slc3a2, Slc41a1, Slc41a3, Slc43a1, Slc43a2, Slc43a3, Slc44a1, Slc45a4, Slc46a3, Slc48a1, Slc49a4, Slc4a11, Slc4a1ap, Slc4a2, Slc4a8, Slc50a1, Slc52a2, Slc52a3, Slc5a3,
Slc5a6, Slc60a2c, Slc61a1, Slc66a2, Slc66a3, Slc67a2, Slc68a1, Slc68a2, Slc6a12, Slc6a19, Slc6a21, Slc6a6, Slc71a2, Slc72a1, Slc75a1, Slc7a1, Slc7a5, Slc7a6, Slc7a6os, Slc7a8, Slc8b1, Slc9a1, Slc9a5, Slc9a6, Slc9a7,
Slc9a8, Slco3a1, Slco4a1, Slf2, Slfn1, Slfn2, Slfn8, Slfn9, Slirp, Slk, Slmap, Slpi, Sltm, Slu7, Slx1b, Slx4, Slx4ip, Slx9, Smad1, Smad2, Smad3, Smad4, Smad5, Smad6, Smad7,
Smap1, Smap2, Smarca4, Smarca5, Smarcad1, Smarcal1, Smarcb1, Smarcc1, Smarcc2, Smarcd1, Smarcd2, Smarcd3, Smarce1, Smc1a, Smc2, Smc3, Smc4, Smc6, Smchd1, Smcr8, Smdt1, Smg1, Smg5, Smg6, Smg7,
Smg8, Smg9, Smim10l1, Smim11, Smim12, Smim13, Smim14, Smim19, Smim20, Smim26, Smim29, Smim3, Smim30, Smim33, Smim45, Smim5, Smim7, Smim8, Smn1, Smndc1, Smox, Smpd1, Smpd2, Smpd3, Smpd4,
Smpd5, Smpdl3b, Sms, Smtn, Smu1, Smurf1, Smurf2, Smyd1, Smyd2, Smyd4, Smyd5, Snai1, Snai3, Snap29, Snap47, Snapc1, Snapc2, Snapc3, Snapc4, Snapc5, Snapin, Snd1, Snf8, Snip1, Snn,
Snrk, Snrnp200, Snrnp25, Snrnp27, Snrnp35, Snrnp40, Snrnp48, Snrnp70, Snrpa, Snrpa1, Snrpb, Snrpb2, Snrpc, Snrpd1, Snrpd2, Snrpd3, Snrpe, Snrpg, Sntb1, Sntb2, Snupn, Snw1, Snx1, Snx11, Snx12,
Snx13, Snx14, Snx15, Snx17, Snx18, Snx19, Snx2, Snx20, Snx21, Snx24, Snx25, Snx27, Snx29, Snx3, Snx30, Snx32, Snx4, Snx5, Snx6, Snx8, Snx9, Soat1, Soat2, Socs1, Socs2,
Socs3, Socs4, Socs6, Socs7, Sod1, Sod2, Son, Sorcs2, Sord, Sorl1, Sos1, Sowaha, Sowahc, Sox12, Sox17, Sox4, Sox8, Sp1, Sp100, Sp110, Sp2, Sp3, Sp4, Sp6, Spa17,
Spaca6, Spaca9, Spag1, Spag16, Spag5, Spag6, Spag7, Spag9, Spart, Spast, Spata1, Spata13, Spata17, Spata2, Spata24, Spata25, Spata32, Spata33, Spata6, Spata6l, Spats1, Spc24, Spc25, Spcs1, Spcs2,
Spcs3, Spdya, Spdye4b, Specc1, Specc1l, Spef1l, Spef2, Spg11, Spg21, Spg7, Sphk2, Spi1, Spice1, Spin1, Spink10, Spink2, Spmip2, Spmip7, Spn, Spns1, Spns2, Spns3, Spo11, Spop, Spopl,
Spout1, Spp1, Sppl2a, Sppl2b, Sppl3, Spred2, Spring1, Sprtn, Spry1, Spry4, Spryd3, Spryd7, Spsb1, Spsb2, Spsb3, Sptan1, Sptbn1, Sptbn4, Sptlc1, Sptlc2, Sptssa, Spty2d1, Spz1, Sqle, Sqstm1,
Sra1, Srbd1, Srcap, Srd5a1, Srd5a3, Srebf1, Srebf2, Srek1ip1, Srf, Srfbp1, Srgap1, Srgap2, Srgn, Sri, Srl, Srm, Srp14, Srp19, Srp68, Srp72, Srp9, Srpk1, Srpk2, Srpra, Srprb,
Srr, Srrd, Srrm1, Srrm2, Srrm3, Srrt, Srsf1, Srsf10, Srsf11, Srsf12, Srsf19, Srsf2, Srsf3, Srsf4, Srsf5, Srsf6, Srsf7, Srsf9, Srxn1, Ss18, Ss18l1, Ss18l2, Ssb, Ssbp1, Ssbp2,
Ssbp3, Ssbp4, Ssc4d, Ssh2, Ssh3, Ssmem1, Ssna1, Sspo, Ssr1, Ssr2, Ssr3, Ssr4, Ssrp1, Ssu72, Ssx2ip, St13, St14, St3gal2, St3gal3, St3gal6, St6gal1, St6galnac3, St6galnac4, St6galnac6, St7,
St7l, St8sia1, St8sia4, St8sia6, Stag1, Stag2, Stag3, Stam, Stam2, Stambpl1, Stap1, Stard10, Stard3, Stard3nl, Stard4, Stard5, Stard6, Stard7, Stard9, Stat3, Stat5a, Stat5b, Stat6, Stau1, Stau2,
Steap3, Stil, Stim1, Stim2, Stimate, Sting1, Stip1, Stk10, Stk11, Stk11ip, Stk16, Stk17b, Stk24, Stk25, Stk26, Stk3, Stk32c, Stk38l, Stk39, Stk4, Stk40, Stkld1, Stn1, Stoml1, Stoml2,
Ston2, Stpg2, Stra6, Strada, Stradb, Strap, Strbp, Strip1, Strip2, Strn3, Strn4, Stt3a, Stt3b, Stum, Stx11, Stx12, Stx16, Stx17, Stx18, Stx2, Stx4a, Stx5a, Stx6, Stx7, Stx8,
Stxbp1, Stxbp2, Stxbp3, Stxbp4, Styk1, Styx, Styxl1, Sub1, Sucla2, Suclg1, Suco, Suds3, Sufu, Sugct, Sugp1, Sugp2, Sugt1, Sult2b1, Sumf1, Sumo1, Sumo2, Sumo3, Sun1, Sun2, Suox,
Supt16, Supt20, Supt3, Supt4a, Supt5, Supt6, Supt7l, Supv3l1, Surf1, Surf2, Surf4, Surf6, Susd1, Susd3, Susd4, Susd6, Suv39h1, Suv39h2, Suz12, Sv2a, Svbp, Svil, Svop, Swap70, Swi5,
Swsap1, Swt1, Syap1, Syce2, Syde2, Syf2, Syk, Sympk, Syn1, Syncrip, Syne2, Syne3, Syngr1, Syngr2, Syngr4, Synj1, Synj2, Synj2bp, Synpo, Synrg, Sypl1, Sys1, Syt11, Syt8, Sytl1,
Syvn1, Szrd1, Szt2, Tab1, Tab2, Tab3, Tacc1, Tacc3, Taco1, Tada1, Tada2a, Tada2b, Tada3, Taf1, Taf10, Taf11, Taf13, Taf15, Taf1a, Taf1c, Taf1d, Taf3, Taf4, Taf4b, Taf5,
Taf5l, Taf6, Taf6l, Taf7, Taf8, Taf9, Tagap, Taldo1, Tamalin, Tamm41, Tanc1, Tanc2, Tango2, Tango6, Tank, Taok1, Taok2, Taok3, Tap2, Tapbp, Tapt1, Tarbp2, Tardbp, Tars1, Tars2,
Tars3, Tas1r1, Tasor, Tasor2, Tasp1, Tatdn1, Tatdn2, Tatdn3, Tax1bp1, Tax1bp3, Taz, Tbata, Tbc1d1, Tbc1d10a, Tbc1d10b, Tbc1d10c, Tbc1d12, Tbc1d13, Tbc1d14, Tbc1d15, Tbc1d16, Tbc1d17, Tbc1d19, Tbc1d2, Tbc1d20,
Tbc1d22b, Tbc1d23, Tbc1d24, Tbc1d25, Tbc1d2b, Tbc1d30, Tbc1d31, Tbc1d32, Tbc1d4, Tbc1d7, Tbc1d8, Tbc1d8b, Tbc1d9b, Tbca, Tbcb, Tbcc, Tbccd1, Tbcd, Tbce, Tbcel, Tbck, Tbk1, Tbkbp1, Tbl1x, Tbl1xr1,
Tbl3, Tbp, Tbpl1, Tbrg1, Tbrg4, Tbx19, Tbx21, Tbxas1, Tcaim, Tcam1, Tcea1, Tcea2, Tceanc, Tceanc2, Tcerg1, Tcf12, Tcf19, Tcf24, Tcf3, Tcf4, Tcf7, Tcf7l2, Tchp, Tcirg1, Tcof1,
Tcp1, Tcp11, Tcp11l2, Tcstv6a, Tcta, Tctn1, Tctn3, Tdg, Tdp1, Tdp2, Tdrd3, Tdrd5, Tdrd7, Tdrkh, Tdrp, Tead2, Tead3, Tec, Tecpr1, Tecpr2, Tecr, Tedc1, Tedc2, Teddm2, Tef,
Tefm, Tekt5, Telo2, Tent2, Tent4a, Tent4b, Tent5a, Tent5c, Tent5d, Tep1, Tepsin, Terb1, Terf1, Terf2, Terf2ip, Tert, Tes, Tesc, Tesk1, Tesk2, Tesmin, Tespa1, Tet1, Tet2, Tet3,
Tex10, Tex14, Tex2, Tex261, Tex264, Tex30, Tex9, Tfam, Tfap4, Tfb2m, Tfdp1, Tfdp2, Tfe3, Tfeb, Tfg, Tfip11, Tfpi, Tfpt, Tfrc, Tgds, Tgfb1, Tgfb3, Tgfbr1, Tgfbr2, Tgfbr3,
Tgfbrap1, Tgif1, Tgif2, Tgs1, Tgtp1, Tgtp2, Tha1, Thada, Thap1, Thap11, Thap12, Thap4, Thap7, Thbs1, Thbs3, Them4, Them6, Themis, Thg1l, Thnsl1, Thoc1, Thoc2, Thoc3, Thoc6, Thoc7,
Thop1, Thra, Thrap3, Thumpd1, Thumpd3, Thy1, Thyn1, Tia1, Tial1, Tiam1, Ticam1, Ticrr, Tifa, Tigar, Tigd2, Tigd3, Tigd5, Tigit, Timcc, Timeless, Timm10, Timm10b, Timm13, Timm17a, Timm17b,
Timm21, Timm22, Timm23, Timm44, Timm50, Timm8a1, Timm8b, Timm9, Timmdc1, Timp2, Tinf2, Tiparp, Tipin, Tiprl, Tirap, Tjp2, Tk1, Tk2, Tkt, Tlcd1, Tlcd2, Tlcd3a, Tle1, Tle2, Tle3,
Tle4, Tle5, Tle6, Tlk1, Tlk2, Tln1, Tlnrd1, Tlr1, Tlr11, Tlr12, Tlr3, Tlr4, Tlr6, Tlr7, Tlr9, Tm2d1, Tm2d2, Tm2d3, Tm4sf19, Tm7sf3, Tm9sf1, Tm9sf2, Tm9sf3, Tm9sf4, Tma16,
Tma7, Tmbim1, Tmbim4, Tmbim6, Tmc6, Tmc8, Tmcc1, Tmco1, Tmco4, Tmco6, Tmed1, Tmed10, Tmed2, Tmed3, Tmed4, Tmed5, Tmed7, Tmed9, Tmem100, Tmem101, Tmem106b, Tmem106c, Tmem107, Tmem109, Tmem11,
Tmem115, Tmem116, Tmem120a, Tmem120b, Tmem121b, Tmem123, Tmem126a, Tmem126b, Tmem127, Tmem128, Tmem129, Tmem131, Tmem131l, Tmem135, Tmem138, Tmem140, Tmem143, Tmem144, Tmem147, Tmem14c, Tmem150a, Tmem151b, Tmem154, Tmem160, Tmem161a,
Tmem161b, Tmem164, Tmem165, Tmem167, Tmem167b, Tmem168, Tmem169, Tmem170, Tmem170b, Tmem175, Tmem176a, Tmem176b, Tmem177, Tmem179b, Tmem18, Tmem183a, Tmem184b, Tmem184c, Tmem185a, Tmem186, Tmem19, Tmem191, Tmem198, Tmem198b, Tmem201,
Tmem203, Tmem208, Tmem209, Tmem213, Tmem214, Tmem216, Tmem217, Tmem218, Tmem219, Tmem220, Tmem221, Tmem222, Tmem223, Tmem229b, Tmem230, Tmem231, Tmem234, Tmem237, Tmem240, Tmem242, Tmem243, Tmem245, Tmem248, Tmem25, Tmem256,
Tmem258, Tmem259, Tmem26, Tmem260, Tmem267, Tmem268, Tmem270, Tmem273, Tmem33, Tmem35b, Tmem39a, Tmem39b, Tmem40, Tmem41a, Tmem41b, Tmem42, Tmem43, Tmem45a, Tmem50a, Tmem50b, Tmem53, Tmem59, Tmem60, Tmem62, Tmem63a,
Tmem63b, Tmem64, Tmem65, Tmem67, Tmem68, Tmem69, Tmem70, Tmem71, Tmem79, Tmem80, Tmem86a, Tmem87a, Tmem87b, Tmem9, Tmem94, Tmem97, Tmem9b, Tmf1, Tmie, Tmod1, Tmpo, Tmppe, Tmsb10, Tmsb4x, Tmtc4,
Tmub1, Tmub2, Tmx1, Tmx2, Tmx4, Tnf, Tnfaip1, Tnfaip2, Tnfaip3, Tnfaip8, Tnfaip8l1, Tnfrsf11a, Tnfrsf12a, Tnfrsf13c, Tnfrsf14, Tnfrsf18, Tnfrsf1a, Tnfrsf22, Tnfrsf23, Tnfrsf25, Tnfrsf26, Tnfrsf4, Tnfrsf8, Tnfrsf9, Tnfsf10,
Tnfsf14, Tnik, Tnip1, Tnip2, Tnk2, Tnks, Tnks2, Tnni2, Tnni3, Tnnt1, Tnp2, Tnpo1, Tnpo2, Tnpo3, Tnrc18, Tnrc6a, Tnrc6b, Tnrc6c, Tns1, Tob1, Tob2, Toe1, Togaram1, Tollip, Tom1,
Tom1l2, Tomm20, Tomm22, Tomm34, Tomm40, Tomm40l, Tomm5, Tomm6, Tomm7, Tomm70a, Top1, Top1mt, Top2a, Top3a, Top3b, Topbp1, Topors, Tor1a, Tor1aip1, Tor1aip2, Tor1b, Tor2a, Tor3a, Tor4a, Tox,
Tox2, Tox4, Tpcn1, Tpd52, Tpd52l2, Tpgs1, Tpgs2, Tpk1, Tpm1, Tpm3, Tpmt, Tpp1, Tpp2, Tppp, Tpr, Tpra1, Tprg1l, Tprkb, Tprn, Tpst1, Tpst2, Tpt1, Tpx2, Tra2a, Tra2b,
Trabd, Tradd, Traf1, Traf2, Traf3, Traf3ip3, Traf4, Traf5, Traf6, Traf7, Trafd1, Traip, Traj18, Traj19, Traj20, Traj21, Traj35, Traj37, Traj4, Traj40, Traj5, Traj6, Traj7, Trak2, Tram1,
Tram2, Trap1, Trappc1, Trappc10, Trappc11, Trappc12, Trappc14, Trappc2b, Trappc2l, Trappc3, Trappc3l, Trappc4, Trappc5, Trappc6b, Trappc8, Trappc9, Trat1, Trav1, Trav12-1, Trav12-3, Trav13-5, Trav14-1, Trav14n-3, Trav15-1-dv6-1, Trav15-2-dv6-2,
Trav16, Trav16n, Trav17, Trav2, Trav3-1, Trav6-4, Trav7-6, Trav7n-6, Trbc1, Trbj1-1, Trbj1-2, Trbj2-1, Trbj2-7, Trbv1, Trbv12-1, Trbv12-2, Trbv13-3, Trbv15, Trbv19, Trbv2, Trbv21, Trbv23, Trbv3, Trbv31, Trdmt1,
Trem1, Treml2, Treml6, Trex1, Trf, Trgv1, Trgv6, Triap1, Trib1, Trib2, Trib3, Trim11, Trim12a, Trim12c, Trim13, Trim14, Trim24, Trim25, Trim26, Trim27, Trim28, Trim3, Trim30d, Trim32, Trim34a,
Trim34b, Trim35, Trim37, Trim39, Trim41, Trim44, Trim45, Trim46, Trim5, Trim56, Trim59, Trim65, Trim68, Trim7, Trim8, Triobp, Trip10, Trip11, Trip12, Trip13, Trip4, Trir, Trit1, Trmt1, Trmt10a,
Trmt10b, Trmt10c, Trmt112, Trmt13, Trmt1l, Trmt2a, Trmt44, Trmt5, Trmt6, Trmt61a, Trmu, Trnau1ap, Trnp1, Trnt1, Troap, Trp53, Trp53bp1, Trp53bp2, Trp53i11, Trp53i13, Trp53inp1, Trp53inp2, Trp53rka, Trp53rkb, Trpc4ap,
Trpm1, Trpm2, Trpm4, Trpm7, Trpm8, Trps1, Trpt1, Trpv2, Trrap, Trub2, Tsacc, Tsc1, Tsc2, Tsc22d1, Tsc22d2, Tsc22d3, Tsc22d4, Tsen15, Tsen2, Tsen34, Tsen54, Tsfm, Tsg101, Tsga10, Tshz1,
Tsn, Tsnax, Tsnaxip1, Tspan10, Tspan13, Tspan14, Tspan15, Tspan17, Tspan3, Tspan31, Tspan32, Tspan33, Tspan4, Tspan5, Tspo, Tspoap1, Tspyl1, Tspyl2, Tspyl4, Tsr1, Tsr2, Tsr3, Tssc4, Tssk6, Tst,
Tstd2, Tstd3, Ttbk2, Ttc1, Ttc13, Ttc14, Ttc16, Ttc17, Ttc19, Ttc21a, Ttc21b, Ttc23, Ttc3, Ttc32, Ttc33, Ttc34, Ttc38, Ttc39b, Ttc39c, Ttc39d, Ttc4, Ttc41, Ttc5, Ttc7, Ttc7b,
Ttc8, Ttc9b, Ttc9c, Ttf1, Ttf2, Tti1, Tti2, Ttk, Ttl, Ttll1, Ttll11, Ttll12, Ttll13, Ttll4, Ttll5, Ttpa, Ttpal, Ttyh3, Tuba1a, Tuba1b, Tuba4a, Tubb2a, Tubb4b, Tubb5, Tubd1,
Tube1, Tubg1, Tubgcp2, Tubgcp3, Tubgcp4, Tubgcp5, Tubgcp6, Tufm, Tulp1, Tulp3, Tulp4, Tusc2, Tusc3, Tut1, Tut4, Tut7, Tvp23b, Twf2, Twnk, Twsg1, Txk, Txlna, Txlnb, Txlng, Txn1,
Txn2, Txndc11, Txndc12, Txndc15, Txndc16, Txndc17, Txndc2, Txndc5, Txndc9, Txnip, Txnl1, Txnl4a, Txnl4b, Txnrd1, Txnrd2, Txnrd3, Tyms, Tyro3, Tyrobp, Tysnd1, Tyw1, Tyw2, Tyw3, Tyw5, Tzmp1,
U2af1, U2af2, U2surp, Uap1l1, Uba1, Uba2, Uba3, Uba5, Uba52, Uba6, Uba7, Ubac1, Ubac2, Ubald1, Ubald2, Ubap1, Ubap2, Ubap2l, Ubash3a, Ubash3b, Ubb, Ubc, Ube2a, Ube2b, Ube2c,
Ube2d1, Ube2d2a, Ube2d3, Ube2e1, Ube2e2, Ube2e3, Ube2f, Ube2g1, Ube2g2, Ube2h, Ube2i, Ube2j1, Ube2j2, Ube2k, Ube2l3, Ube2m, Ube2n, Ube2o, Ube2q1, Ube2q2, Ube2t, Ube2v1, Ube2v2, Ube2w, Ube2z,
Ube3a, Ube3b, Ube3c, Ube3d, Ube4a, Ube4b, Ubfd1, Ubiad1, Ubl3, Ubl4a, Ubl5, Ubl7, Ublcp1, Ubn1, Ubox5, Ubp1, Ubqln1, Ubqln4, Ubr1, Ubr2, Ubr3, Ubr4, Ubr7, Ubtd1, Ubtd2,
Ubxn1, Ubxn10, Ubxn11, Ubxn2a, Ubxn2b, Ubxn4, Ubxn6, Ubxn7, Ubxn8, Uchl3, Uchl5, Uck1, Uck2, Uckl1, Ucp2, Uevld, Ufd1, Ufl1, Ufm1, Ufsp1, Ufsp2, Ugcg, Ugdh, Uggt1, Uggt2,
Ugp2, Ugt3a1, Uhmk1, Uhrf1, Uhrf2, Uimc1, Ulbp1, Ulk1, Ulk2, Ulk3, Ulk4, Umad1, Unc119, Unc119b, Unc13a, Unc13d, Unc45a, Unc50, Unc5cl, Unc93b1, Ung, Unk, Unkl, Upb1, Upf1,
Upf3a, Uprt, Uqcc1, Uqcc2, Uqcc3, Uqcc4, Uqcc5, Uqcc6, Uqcr10, Uqcr11, Uqcrb, Uqcrc1, Uqcrc2, Uqcrfs1, Uqcrq, Urb1, Urb2, Urgcp, Urm1, Urod, Uros, Usb1, Use1, Usf1, Usf2,
Usf3, Ush1g, Ushbp1, Uso1, Usp1, Usp10, Usp12, Usp14, Usp15, Usp16, Usp18, Usp19, Usp2, Usp20, Usp21, Usp22, Usp24, Usp25, Usp27x, Usp28, Usp3, Usp30, Usp31, Usp32, Usp33,
Usp34, Usp35, Usp36, Usp37, Usp38, Usp39, Usp4, Usp40, Usp42, Usp45, Usp46, Usp48, Usp5, Usp53, Usp6nl, Usp8, Usp9x, Uspl1, Ust, Utf1, Utp11, Utp14a, Utp14b, Utp15, Utp18,
Utp20, Utp23, Utp25, Utp3, Utp4, Utp6, Uvrag, Uvssa, Uxs1, Uxt, Vac14, Vamp1, Vamp2, Vamp3, Vamp4, Vamp5, Vamp8, Vangl2, Vapa, Vapb, Vars1, Vasp, Vav1, Vav2, Vbp1,
Vcan, Vcf1, Vcf2, Vcl, Vcp, Vcpip1, Vcpkmt, Vdac1, Vdac2, Vdac3, Vdr, Vegfa, Vegfc, Vezf1, Vezt, Vgf, Vgll4, Vhl, Vim, Vipas39, Virma, Vkorc1, Vkorc1l1, Vma12, Vma21,
Vma22, Vmac, Vmn1r226, Vmn1r4, Vmn2r58, Vmn2r59, Vmn2r70, Vmn2r84, Vmp1, Vopp1, Vpreb1a, Vps11, Vps13a, Vps13b, Vps13c, Vps13d, Vps16, Vps18, Vps25, Vps26a, Vps26b, Vps26c, Vps28, Vps29, Vps33a,
Vps33b, Vps35, Vps35l, Vps36, Vps37a, Vps37b, Vps37c, Vps37d, Vps39, Vps41, Vps45, Vps4a, Vps4b, Vps50, Vps51, Vps52, Vps53, Vps54, Vps72, Vps8, Vps9d1, Vrk1, Vrk2, Vrk3, Vsir,
Vta1, Vti1a, Vti1b, Vwa1, Vwa3b, Vwa5a, Vwa8, Vwf, Wac, Wapl, Wars1, Was, Wasf1, Wasf2, Washc1, Washc2, Washc4, Washc5, Wasl, Wbp1, Wbp11, Wbp1l, Wbp2, Wbp4, Wdcp,
Wdfy1, Wdfy2, Wdfy4, Wdhd1, Wdpcp, Wdr1, Wdr11, Wdr12, Wdr18, Wdr19, Wdr24, Wdr25, Wdr26, Wdr3, Wdr31, Wdr33, Wdr35, Wdr36, Wdr37, Wdr38, Wdr4, Wdr41, Wdr43, Wdr44, Wdr45,
Wdr45b, Wdr47, Wdr48, Wdr5, Wdr53, Wdr55, Wdr59, Wdr6, Wdr62, Wdr7, Wdr70, Wdr73, Wdr74, Wdr75, Wdr76, Wdr77, Wdr81, Wdr82, Wdr83, Wdr83os, Wdr89, Wdr90, Wdr91, Wdr93, Wee1,
Wfdc17, Wfdc18, Wfdc21, Wfdc3, Wfs1, Whamm, Whr1, Whrn, Wif1, Wipf1, Wipf2, Wipi1, Wipi2, Wiz, Wnk1, Wnt10a, Wnt5b, Wrap53, Wrap73, Wrn, Wrnip1, Wsb1, Wsb2, Wtap, Wwc2,
Wwox, Wwp1, Wwp2, Xab2, Xbp1, Xcl1, Xiap, Xirp1, Xk, Xkr5, Xkr6, Xkr8, Xlr4a, Xlr4c, Xndc1, Xntrpc, Xpa, Xpc, Xpnpep1, Xpnpep2, Xpnpep3, Xpo1, Xpo5, Xpo6, Xpo7,
Xpot, Xpr1, Xrcc1, Xrcc2, Xrcc3, Xrcc4, Xrcc5, Xrcc6, Xrn1, Xrn2, Xrra1, Xtbd1, Xxylt1, Xylt1, Xylt2, Yae1d1, Yaf2, Yap1, Yars1, Yars2, Ybx1, Ybx2, Ybx3, Ydjc, Yeats2,
Yes1, Yif1a, Yif1b, Yipf1, Yipf2, Yipf4, Yipf5, Yipf6, Yjefn3, Yju2, Yju2b, Ykt6, Ylpm1, Yme1l1, Ypel2, Ypel3, Ypel4, Ypel5, Yrdc, Ythdc1, Ythdf1, Ythdf2, Ywhab, Ywhae, Ywhag,
Ywhah, Ywhaq, Ywhaz, Yy1, Yy2, Zap70, Zbed4, Zbed6, Zbp1, Zbtb1, Zbtb10, Zbtb11, Zbtb12, Zbtb14, Zbtb16, Zbtb17, Zbtb18, Zbtb2, Zbtb20, Zbtb22, Zbtb24, Zbtb25, Zbtb26, Zbtb3, Zbtb33,
Zbtb34, Zbtb35, Zbtb37, Zbtb38, Zbtb39, Zbtb4, Zbtb40, Zbtb41, Zbtb42, Zbtb43, Zbtb45, Zbtb48, Zbtb5, Zbtb6, Zbtb7a, Zbtb7b, Zbtb8os, Zbtb9, Zc2hc1a, Zc3h10, Zc3h11a, Zc3h12a, Zc3h12b, Zc3h12c, Zc3h13,
Zc3h14, Zc3h15, Zc3h18, Zc3h3, Zc3h4, Zc3h6, Zc3h7a, Zc3hav1, Zc3hav1l, Zc3hc1, Zc4h2, Zcchc10, Zcchc17, Zcchc18, Zcchc2, Zcchc24, Zcchc3, Zcchc4, Zcchc7, Zcchc8, Zcchc9, Zcrb1, Zcwpw1, Zdhhc12, Zdhhc13,
Zdhhc14, Zdhhc15, Zdhhc16, Zdhhc17, Zdhhc18, Zdhhc2, Zdhhc20, Zdhhc21, Zdhhc23, Zdhhc24, Zdhhc3, Zdhhc4, Zdhhc5, Zdhhc6, Zdhhc7, Zdhhc8, Zdhhc9, Zeb1, Zeb2, Zer1, Zfand1, Zfand2a, Zfand2b, Zfand3, Zfand4,
Zfand5, Zfand6, Zfas1, Zfat, Zfp1, Zfp1003, Zfp1006, Zfp1007, Zfp101, Zfp106, Zfp11, Zfp110, Zfp113, Zfp119a, Zfp119b, Zfp12, Zfp120, Zfp128, Zfp141, Zfp142, Zfp143, Zfp148, Zfp157, Zfp160, Zfp169,
Zfp174, Zfp180, Zfp182, Zfp184, Zfp189, Zfp2, Zfp207, Zfp213, Zfp217, Zfp219, Zfp229, Zfp235, Zfp236, Zfp239, Zfp24, Zfp251, Zfp26, Zfp263, Zfp266, Zfp267, Zfp268, Zfp27, Zfp275, Zfp276, Zfp277,
Zfp28, Zfp280b, Zfp280c, Zfp281, Zfp286, Zfp292, Zfp300, Zfp318, Zfp319, Zfp322a, Zfp324, Zfp326, Zfp329, Zfp335, Zfp341, Zfp346, Zfp35, Zfp354c, Zfp36, Zfp367, Zfp369, Zfp36l1, Zfp36l2, Zfp383, Zfp384,
Zfp385a, Zfp386, Zfp39, Zfp395, Zfp397, Zfp398, Zfp40, Zfp407, Zfp408, Zfp41, Zfp410, Zfp414, Zfp420, Zfp422, Zfp426, Zfp429, Zfp438, Zfp444, Zfp446, Zfp449, Zfp451, Zfp455, Zfp456, Zfp458, Zfp46,
Zfp467, Zfp472, Zfp473, Zfp493, Zfp507, Zfp51, Zfp511, Zfp512, Zfp512b, Zfp513, Zfp516, Zfp518b, Zfp523, Zfp524, Zfp526, Zfp54, Zfp553, Zfp558, Zfp560, Zfp563, Zfp566, Zfp568, Zfp574, Zfp58, Zfp580,
Zfp583, Zfp592, Zfp593, Zfp595, Zfp597, Zfp598, Zfp599, Zfp60, Zfp606, Zfp609, Zfp61, Zfp617, Zfp619, Zfp62, Zfp622, Zfp623, Zfp629, Zfp637, Zfp638, Zfp639, Zfp64, Zfp644, Zfp65, Zfp652, Zfp653,
Zfp655, Zfp658, Zfp661, Zfp664, Zfp667, Zfp668, Zfp672, Zfp687, Zfp688, Zfp689, Zfp69, Zfp691, Zfp692, Zfp7, Zfp703, Zfp706, Zfp707, Zfp708, Zfp709, Zfp710, Zfp712, Zfp715, Zfp719, Zfp729a, Zfp729b,
Zfp738, Zfp740, Zfp746, Zfp747, Zfp748, Zfp758, Zfp759, Zfp760, Zfp764, Zfp764l1, Zfp768, Zfp770, Zfp771, Zfp777, Zfp784, Zfp786, Zfp787, Zfp788, Zfp790, Zfp800, Zfp809, Zfp810, Zfp82, Zfp821, Zfp825,
Zfp827, Zfp830, Zfp84, Zfp846, Zfp85, Zfp850, Zfp865, Zfp866, Zfp868, Zfp87, Zfp871, Zfp874b, Zfp882, Zfp90, Zfp91, Zfp93, Zfp932, Zfp933, Zfp94, Zfp942, Zfp943, Zfp944, Zfp945, Zfp946, Zfp948,
Zfp949, Zfp952, Zfp953, Zfp954, Zfp957, Zfp958, Zfp959, Zfp961, Zfp963, Zfp971, Zfp974, Zfp984, Zfp994, Zfp995, Zfpl1, Zfpm1, Zfr, Zfr2, Zfx, Zfyve1, Zfyve16, Zfyve19, Zfyve21, Zfyve26, Zfyve27,
Zfyve28, Zfyve9, Zgpat, Zgrf1, Zhx2, Zhx3, Zic4, Zik1, Zkscan1, Zkscan14, Zkscan17, Zkscan3, Zkscan5, Zkscan6, Zkscan8, Zmat1, Zmat3, Zmat5, Zmiz1, Zmiz2, Zmpste24, Zmym1, Zmym3, Zmym4, Zmym5,
Zmym6, Zmynd11, Zmynd12, Zmynd19, Zmynd8, Znfx1, Zng1, Znhit1, Znhit2, Znhit3, Znhit6, Znrd2, Znrf1, Znrf2, Znrf3, Zp3r, Zpbp2, Zpr1, Zranb1, Zranb2, Zranb3, Zrsr2, Zrsr2-ps1, Zscan12, Zscan2,
Zscan20, Zscan21, Zscan22, Zscan25, Zscan26, Zscan29, Zswim2, Zswim3, Zswim4, Zswim5, Zswim6, Zswim7, Zswim8, Zswim9, Zup1, Zw10, Zwilch, Zwint, Zyg11b, Zzef1, Zzz3
